Bilateral basal ganglia lesions
Homo sapiens, Human Phenotype Ontology gene annotations

Identifier: HP:0007146
Parent terms: is a Abnormal basal ganglia morphology

Genes with this phenotype in their diseases (12):
- CMPK2 (cytidine/uridine monophosphate kinase 2): Bilateral striopallidodentate calcinosis (ORPHA:1980, frequent)
- COX15 (cytochrome c oxidase assembly factor COX15): cardioencephalomyopathy, fatal infantile, due to cytochrome c oxidase deficiency 2 (OMIM:615119, 1/1)
- DNAJC19 (DnaJ heat shock protein family (Hsp40) member C19): Dilated cardiomyopathy with ataxia (ORPHA:66634, very rare)
- JAM2 (junctional adhesion molecule 2): Bilateral striopallidodentate calcinosis (ORPHA:1980, frequent)
- MYORG (myogenesis regulating glycosidase): Bilateral striopallidodentate calcinosis (ORPHA:1980, frequent)
- NAA60 (N-alpha-acetyltransferase 60, NatF catalytic subunit): Bilateral striopallidodentate calcinosis (ORPHA:1980, frequent)
- PDGFB (platelet derived growth factor subunit B): Bilateral striopallidodentate calcinosis (ORPHA:1980, frequent)
- PDGFRB (platelet derived growth factor receptor beta): Bilateral striopallidodentate calcinosis (ORPHA:1980, frequent)
- RFT1 (RFT1 glycolipid translocator homolog): RFT1-CDG (ORPHA:244310, occasional)
- RRP12 (ribosomal RNA processing 12 homolog): Bilateral striopallidodentate calcinosis (ORPHA:1980, frequent)
- SLC20A2 (solute carrier family 20 member 2): Bilateral striopallidodentate calcinosis (ORPHA:1980, frequent)
- XPR1 (xenotropic and polytropic retrovirus receptor 1): Bilateral striopallidodentate calcinosis (ORPHA:1980, frequent)
